# plasmatocyte differentiation (GO:0042387)

Organism: Drosophila melanogaster
Source: FlyEnrichr library GO Biological Process GeneRIF Predicted zscore
Set type: genes predicted for the term from their co-expression with genes already linked to it

Genes (10):
- Prp40 (pre-mRNA processing factor 40)
- disp (dispatched)
- nito (spenito)
- pod1 (pod1 coronin)
- ADD1 (ADD domain-containing protein 1)
- chm (chameau)
- Chro (Chromator)
- Ino80 (INO80 complex subunit)
- CtBP (C-terminal Binding Protein)
- pzg (putzig)
